# Medulloblastoma

Organism: Homo sapiens
Source: Harmonizome dataset CTD Gene-Disease Associations
Set type: disease
Association: gene-disease associations by manual literature curation
Measurement: association by literature curation

A malignant neoplasm that may be classified either as a glioma or as a primitive neuroectodermal tumor of childhood (see NEUROECTODERMAL TUMOR, PRIMITIVE). The tumor occurs most frequently in the first decade of life with the most typical location being the cerebellar vermis. Histologic features include a high degree of cellularity, frequent mitotic figures, and a tendency for the cells to organize into sheets or form rosettes. Medulloblastoma have a high propensity to spread throughout the craniospinal intradural axis. (From DeVita et al., Cancer: Principles and Practice of Oncology, 5th ed, pp2060-1). A malignant, invasive embryonal neoplasm arising from the cerebellum. It occurs predominantly in children and has the tendency to metastasize via the cerebrospinal fluid pathways. Signs and symptoms include truncal ataxia, disturbed gait, lethargy, headache, and vomiting. There are four histologic variants: classic medulloblastoma, desmoplastic medulloblastoma, large cell medulloblastoma, and medulloblastoma with extensive nodularity and advanced neuronal differentiation. (from NCI Thesuarus) (Experimental Factor Ontology, EFO_0002939)

Genes (196):
STRADA, ATOH1, MPL, SCG5, ESR2, RASSF1, PDGFRA, SUFU, SMYD4, APC, S100A4, CTNNB1, DNMT1, IRS2, SCML2, CCNE1, BRCA2, S100A10, FLI1, S100A6, ERBB2, PIK3CG, MYCL, KDM4B, L3MBTL3,
L3MBTL2, MYCN, STAT3, PTCH1, PTCH2, KDM4C, KAT6A, ABR, HIC1, CDK6, DMBT1, OTX2, EHMT1, MYC, PRAME, SKP2, VAV1, H2AX, BCL2L1, BCL2, CDKN1A, ABCC1, BAX, GSTP1, BAK1,
MCL1, PARP1, ERCC2, PMAIP1, CASP8, TP53, GSTM1, TYMS, FAS, TFAP2A, DUSP2, CASP3, BRCA1, F3, TNFSF10, HSPB1, PDE4B, BECN1, ABCC2, CD44, RGL1, TNFSF9, TNFRSF10B, PHLDA1, IL23A,
ATF5, BIRC3, DUSP4, PSD3, KPNA2, PRC1, RAD51, XAF1, BBC3, RRAS, CFLAR, CGREF1, FASLG, MT1X, CASP9, HDAC4, XIAP, CDKN1B, SGK1, ARHGDIB, DBN1, RB1, ARL6IP5, CHEK1, MGMT,
SLC22A5, BID, ATM, FANCD2, BCL2L2, TPD52L1, CDC6, CTSH, CDK2, SOD2, UBE2C, MAPK14, TNFRSF19, INHBA, S100P, MAPKAPK2, CDK1, TFPI2, DUSP10, DHFR, NFAT5, PRNP, AKT1, XRCC5, TSPAN4,
CDKN2A, DAB2, AP1S2, IL15, TNFAIP3, CRKL, CASP7, SDC1, THBS1, TAP1, APEX1, BIRC2, BCL2L11, PRKDC, IL6, KRT8, CCNB1, FANCC, INA, CSTA, MACF1, ABCG2, PPP1R15A, EDNRB, RELA,
RASL10A, FYN, SORBS2, TANK, CYCS, CYLD, BCL2A1, DKK1, GDNF, KIT, CXCR4, PKP2, HIF1A, TMEM200A, CCNA2, MSH2, NBL1, BAG3, ALDH3A1, DCN, ABCB1, HLA-F, FUT8, LGALS8, RUNX3,
VLDLR, ST3GAL1, CDKN3, KAT5, CDC25B, DIABLO, GOLGA8A, ASMTL, SMAD2, KAT2B, TOP2B, LIF, DDIT3, HAND2, MT1F, RAC2, CITED2, NRP1, PIGA, DST, NIFK

Link: http://ctdbase.org/detail.go?type=disease&acc=MESH:D008527
